ZNF703 (zinc finger protein 703)
Homo sapiens, ChEA3 tissue library, fibroblast

Content: genes co-expressed with the factor in samples of this tissue

Co-expressed genes (300):
ZNF768, BARHL2, HEY1, POU4F1, PDX1, LBX1, DUSP15, NKX2-5, CDX2, E2F6P4, RHOXF1P3, FOXC1, RPS2, KRTAP19-1, HOXD13, DADB-110M10.7, XXBAC-BPG32J3.19, AMOT, EMD, CLEC4F, PRDM13, RP6-24A23.6, HMX1, RADX, NUP62CL,
EN2, NKX2-4, RHOXF1, HOXB9, IRS4, H1-0, SPDYC, PRR14, CSNK1E, NHLH2, SMIM45, CDC42EP1, HAPLN2, RPL41P2, CYP4F32P, PRCC, ZNF777, CD207, ESX1, SHISA8, GDI1, FBRS, CBY2, ZNF503, TBC1D10B,
PRSS30P, FOXRED2, MAZ, MST1, TMUB1, MAGEB18, RPL39, RPS4X, GPR27, BCOR, RNF40, PYGO2, GBX1, SPINK2, SCAF1, ATF4, CSNK1D, PYGL, CEBPG, TSC22D3, HS6ST2, CTDNEP1, RPL29, ZNF865, FOXN4,
RP11-2C24.9, KHSRP, SLC2A4RG, CHERP, PPDPF, RP11-364B14.3, PRRC2A, CEBPA, MST1P2, OLIG1, NLGN2, FLT4, EEF1G, CA2, CIZ1, CDT1, PRRT4, CRYGD, HES4, MAML1, PYCR2, REPIN1, GRK6, HDAC1, PRKCSH,
WDR6, DMRT3, FOXP4, ZNF282, SNRNP70, YBX3, KDELR1, SESN2, TAF5L, TRABD, WDTC1, AGAP3, MAPK15, VARS2, CDK16, PRKACA, HELT, ZNF664, CDC25A, GNB2, ENTREP3, UBALD1, DUS1L, SF3A1, TAB1,
GSK3A, MAGEB2, APH1A, MTA1, IGLVIVOR22-1, TRAV19, SF3A2, MECP2, MEN1, CKMT1B, YARS1, WIZ, SKI, BTBD2, DGCR2, SCRIB, FBRSL1, GSTM3P1, CCDC97, SF1, ARHGDIA, SZRD1, SGSM3, LMF2, ATXN2L,
RABL6, BCORL1, H1-10, MLLT1, AP000936.1, PAN2, ZCCHC12, ZDHHC8, MIEF1, CDC7, RAC3, SRCAP, ADCK2, TELO2, HNRNPUL1, ZNF358, CRTC2, ATN1, NFKBIL1, ANAPC2, GRINA, EZHIP, SLC6A8, REXO1, TSC22D4,
RAI1, PBX2, KLF16, TMEM259, NOXA1, NCOR2, SORBS3, SH2B1, RPS2P5, TNRC18, TMEM184B, PLXNB2, RPS9, CIC, PNMA6A, RHOXF1P1, PPP1R8, COQ8A, SELENON, SYNGR4, ZNF598, MAP7D1, CPSF7, RPL18, FOXK2,
SOX12, USF2, RNF187, TOMM20, ZNF592, RPL4, GRK2, ABHD17A, VASH1, DEAF1, INO80E, TGFB1, MGRN1, PRRC2B, CA8, PPP6R2, RAVER1, RXRB, RPL28, STK25, ERF, SLC4A2, TBC1D9B, SAFB, IDS,
HNRNPA0, MAGEA2B, SETD1A, PTMS, PCBP2, H2BW1, TMED9, RNPEPL1, TUBBP5, EXO1, PPP6R1, BRD2, ZYX, LUZP4, PPP1R9B, TRMT2A, SEPHS2, RIN3, TSC2, TMEM250, AP2A2, HMG20B, CSPG5, NUMBL, RPL8,
INTS1, AL589743.1, CD81, PIK3R2, RASGEF1C, EEF2, MGAT4B, FZR1, LENG8, SOWAHA, PARP1, ZNF711, MARK4, JOSD1, RBM15B, SYVN1, HDAC10, PRMT2IP, CHTF8, SLAIN1, SH3GLB2, DAPK3, MGAT1, PIP5K1C, ABCA2,
MRTFA, PIM3, ADAMTS13, SCAMP4, RFNG, SAMD4B, KMT2B, TAOK2, ASIC1, ZNF853, PRR12, KLHL14, TBKBP1, NELFB, TRIM11, AK2, BCL9L, EPN1, BCAR1, INF2, TYK2, ARHGAP39, ZMIZ2, KHDRBS1, JUN
